GO term: organelle organization
Species: Candidozyma auris
Database: Gene Ontology annotations
Description: A process that is carried out at the cellular level which results in the assembly, arrangement of constituent parts, or disassembly of an organelle within a cell. An organelle is an organized structure of distinctive morphology and function. Includes the nucleus, mitochondria, plastids, vacuoles, vesicles, ribosomes and the cytoskeleton. Excludes the plasma membrane.
Identifier: GO:0006996
Synonyms: organelle organisation; single organism organelle organization
Parent terms: is a cellular component organization
Child terms with annotated genes: nucleus organization (19); mitochondrion organization (16); cytoskeleton organization (62); endoplasmic reticulum organization (5); Golgi organization (3); peroxisome organization (10); vacuole organization (9); vesicle organization (4); lipid droplet organization (2); organelle fusion (9); organelle fission (55); organelle inheritance (2); chromosome organization (72); organelle assembly (23)
Aspect: biological process
Evidence codes: IEA electronic annotation

Genes annotated directly (1):
- B9J08_004493: acts upstream of or within, IEA

Further genes annotated to more specific terms (200):
B9J08_000067, B9J08_000074, B9J08_000076, B9J08_000094, B9J08_000133, B9J08_000184, B9J08_000354, B9J08_000412, B9J08_000431, B9J08_000444, B9J08_000475, B9J08_000488, B9J08_000492, B9J08_000499, B9J08_000511, B9J08_000536, B9J08_000561, B9J08_000567, B9J08_000573, B9J08_000587, B9J08_000610, B9J08_000628, B9J08_000651, B9J08_000752, B9J08_000803,
B9J08_000810, B9J08_000822, B9J08_000862, B9J08_000907, B9J08_000970, B9J08_001009, B9J08_001018, B9J08_001036, B9J08_001041, B9J08_001068, B9J08_001075, B9J08_001082, B9J08_001088, B9J08_001115, B9J08_001130, B9J08_001137, B9J08_001141, B9J08_001230, B9J08_001240, B9J08_001248, B9J08_001297, B9J08_001305, B9J08_001311, B9J08_001340, B9J08_001348,
B9J08_001357, B9J08_001432, B9J08_001434, B9J08_001585, B9J08_001615, B9J08_001616, B9J08_001644, B9J08_001653, B9J08_001654, B9J08_001693, B9J08_001735, B9J08_001823, B9J08_001868, B9J08_001890, B9J08_001972, B9J08_002008, B9J08_002030, B9J08_002051, B9J08_002064, B9J08_002072, B9J08_002103, B9J08_002137, B9J08_002203, B9J08_002223, B9J08_002308,
B9J08_002337, B9J08_002403, B9J08_002414, B9J08_002420, B9J08_002446, B9J08_002460, B9J08_002497, B9J08_002503, B9J08_002521, B9J08_002553, B9J08_002608, B9J08_002611, B9J08_002633, B9J08_002639, B9J08_002675, B9J08_002676, B9J08_002755, B9J08_002807, B9J08_002876, B9J08_003034, B9J08_003050, B9J08_003207, B9J08_003220, B9J08_003245, B9J08_003288,
B9J08_003299, B9J08_003324, B9J08_003344, B9J08_003360, B9J08_003368, B9J08_003381, B9J08_003387, B9J08_003396, B9J08_003424, B9J08_003430, B9J08_003471, B9J08_003478, B9J08_003484, B9J08_003554, B9J08_003740, B9J08_003761, B9J08_003854, B9J08_003856, B9J08_003878, B9J08_003996, B9J08_004068, B9J08_004078, B9J08_004086, B9J08_004090, B9J08_004138,
B9J08_004166, B9J08_004241, B9J08_004302, B9J08_004307, B9J08_004339, B9J08_004403, B9J08_004439, B9J08_004499, B9J08_004581, B9J08_004648, B9J08_004791, B9J08_004853, B9J08_004902, B9J08_004910, B9J08_004934, B9J08_004935, B9J08_004938, B9J08_004970, B9J08_005002, B9J08_005030, B9J08_005042, B9J08_005053, B9J08_005059, B9J08_005081, B9J08_005130,
B9J08_005144, B9J08_005213, B9J08_005219, B9J08_005259, B9J08_005283, B9J08_005310, B9J08_005347, B9J08_005367, B9J08_005400, B9J08_005411, B9J08_005463, B9J08_005464, B9J08_005478, CJI97_000111, CJI97_000138, CJI97_000397, CJI97_000475, CJI97_000538, CJI97_000589, CJI97_000866, CJI97_001061, CJI97_001300, CJI97_001579, CJI97_001695, CJI97_001931,
CJI97_002066, CJI97_002199, CJI97_002496, CJI97_002549, CJI97_002729, CJI97_003328, CJI97_003374, CJI97_003496, CJI97_003552, CJI97_003833, CJI97_004015, CJI97_004201, CJI97_004306, CJI97_004364, CJI97_004599, CJI97_004811, CJI97_005010, CJI97_005137, CJI97_005214, CJI97_005301, CJI97_005450, CJI97_005547, HRR25, MEC3, RAD51
